# dTDP biosynthetic process

Organism: Macaca mulatta
Source: Gene Ontology annotations
Aspect: biological process
Evidence codes: IBA biological aspect of ancestor; IEA electronic annotation

The chemical reactions and pathways resulting in the formation of dTDP, deoxyribosylthymine diphosphate (2'-deoxyribosylthymine5'-diphosphate).

Genes annotated directly (2):
- CMPK2 (cytidine/uridine monophosphate kinase 2): involved in, IBA
- DTYMK (deoxythymidylate kinase): involved in, IBA; IEA

Identifier: GO:0006233
Synonyms: dTDP anabolism; dTDP biosynthesis; dTDP formation; dTDP synthesis
Parent terms: is a pyrimidine deoxyribonucleoside diphosphate biosynthetic process; is a pyrimidine deoxyribonucleotide biosynthetic process; is a dTDP metabolic process
